Organism: Candida albicans SC5314
Source: Gene Ontology annotations
Aspect: molecular function
Evidence codes: IEA electronic annotation

Genes annotated directly (1):
- CAALFM_C600700CA (RNA polymerase II subunit B1 CTD phosphatase): enables, IEA

Further genes annotated to more specific terms (17):
CAALFM_C110120CA, CAALFM_C205910WA, CAALFM_C208630CA, CAALFM_C500790CA, CAALFM_C601920CA, CAALFM_C700070CA, CAALFM_CR05910WA, CAALFM_CR10730CA, CDC73, CGT1, CTR9, MAF1, RRN3, RTF1, SPT4, TAF145, TFG1

GO term: RNA polymerase core enzyme binding
Binding to an RNA polymerase core enzyme, containing a specific subunit composition defined as the core enzyme.
Identifier: GO:0043175
Parent terms: is a RNA polymerase binding
Child terms with annotated genes: RNA polymerase II complex binding (15); RNA polymerase III core binding (1); RNA polymerase I core binding (1)
